7-ketocholesterol
Homo sapiens, Harmonizome dataset CTD Gene-Chemical Interactions

A cholestanoid that consists of cholesterol bearing an oxo substituent at position 7. (Chemical Entities of Biological Interest Ontology, CHEBI_64294)

Link: http://ctdbase.org/detail.go?type=chem&acc=C003001
Set type: chemical
Association: gene-chemical associations by manual literature curation
Measurement: association by literature curation

Genes (20):
- MAPK1 (mitogen-activated protein kinase 1)
- PON3 (paraoxonase 3)
- AHR (aryl hydrocarbon receptor)
- KNG1 (kininogen 1)
- IL6 (interleukin 6)
- BCL2L11 (BCL2 like 11)
- HMGCR (3-hydroxy-3-methylglutaryl-CoA reductase)
- AKT1 (AKT serine/threonine kinase 1)
- EGFR (epidermal growth factor receptor)
- CYP1A1 (cytochrome P450 family 1 subfamily A member 1)
- CASP3 (caspase 3)
- MAPK3 (mitogen-activated protein kinase 3)
- VCAM1 (vascular cell adhesion molecule 1)
- CXCL8 (C-X-C motif chemokine ligand 8)
- MTOR (mechanistic target of rapamycin kinase)
- PON2 (paraoxonase 2)
- ICAM1 (intercellular adhesion molecule 1)
- CYP7A1 (cytochrome P450 family 7 subfamily A member 1)
- PTK2B (protein tyrosine kinase 2 beta)
- CYP27A1 (cytochrome P450 family 27 subfamily A member 1)
